# ZNF384 (zinc finger protein 384)

Organism: Homo sapiens
Source: ChEA3 tissue library, circulatory
Content: genes co-expressed with the factor in samples of this tissue

Co-expressed genes (300):
ATXN2L, CPSF7, CNOT3, CIZ1, BRD2, CCDC97, CRTC2, PLAGL2, UBQLN4, GSK3A, SF3A1, SAP130, SETD1A, PRCC, CHERP, PTBP1, SF1, ATN1, PTPN23, BAG6, RELA, CDK11B, CLASRP, ZC3H3, STRN4,
ERF, GNAS, PRPF19, HNRNPUL1, PATL1, SMARCB1, INTS15, FIZ1, PITPNA, POM121, CTDNEP1, PRKD2, RNPS1, SP2, ACIN1, RHBDD2, SMPD4, ATXN7L2, RAB11B, ZNF777, ZC3H18, PRR22, PRRC2A, FBRS, RAVER1,
ZNF628, SMARCD1, PRR14, TAF6, U2AF2, MBD6, SF3B4, PSMF1, SZRD1, MYD88, POM121C, NOB1, HM13, HOXB9, PYGO2, KHSRP, SF3A2, PCGF2, PELP1, ZSWIM9, VARS2, RANBP10, SCAMP4, DTNBP1, GNB1,
PPP6R1, ZNF598, REEP4, ARHGAP39, KMT2B, KPTN, TAF1C, DENND4B, FOXP4, TBC1D25, RP11-384K6.6, SYMPK, SHC1, RIPOR1, BSG, NPRL3, ANKHD1-EIF4EBP3, C6orf136, AMH, UBAP2L, ZNF512B, MEN1, RAPGEFL1, PRR12, CSNK1D,
KLF16, UBE2D2, MARK2, ELF4, SUPT5H, FOXRED2, SART1, REXO1, OVGP1, NAPA, GRINA, MOV10, TMEM201, DAP, SRP68, ARHGAP33, RPS2, C20orf96, TRIM26, BCL2L1, REPIN1, NDOR1, CLPTM1, GRK2, GIT1,
PTMS, TMIE, TRAF4, ZDHHC18, MSTO2P, SCAMP3, DECR2, VPS37C, DNTTIP1, BRPF3, DCAF15, PEX14, CASC3, LRCH4, HCN3, ZNF212, GET4, PYCR2, ATP6V0C, CDC42EP1, COASY, ZNF296, NOC4L, CHTF8, CSK,
UBE2J2, FAM110A, TMEM109, SHKBP1, SLC3A2, MIDN, ZYX, PCBP1, ARHGAP23, EPHA2, TBC1D17, ZMIZ2, H1-0, ASXL1, UBALD1, GPR137, SLC35A4, SRRT, PXN, RPL28, XAB2, NLGN3, VPS4A, CMTM3, DROSHA,
ISYNA1, ASPRV1, TEAD4, PFN1, UBE2Q1, CCDC137, DDX51, OTUD5, RALY, NUP62, CLUH, FCF1P2, RAC1, UBE2I, MRPS2, TFE3, PIAS3, AKT1S1, DKC1, MON1B, NOP2, CIC, RAB1B, RTL8A, BAZ2A,
TMEM39B, EWSR1, CCDC86, HSF1, TRIM25, ZNF865, NFKBIB, KCTD13, ZNF316, BTC, SPOUT1, RNF44, UTP4, POLR2E, NRL, CYB561D1, GORASP2, ZBTB49, TFCP2, RCE1, CLCN7, NAA60, HOXA4, BAHD1, CNPPD1,
SCAF1, PNPLA2, SLC25A28, SF3B2, RUSC1, ABR, TBC1D13, INTS11, PRICKLE3, ZNF408, C19orf47, TELO2, RELB, UBIAD1, NSMF, PDRG1, H1-10, EEFSEC, OGFR, ARL2BP, PATZ1, TMEM86B, ENTREP3, ZNF335, WIZ,
ARAF, SETD1B, RNF126, MRPL4, MRPL49, RNPEPL1, ANAPC2, PSMC5, GTPBP1, GTF2H4, LDOC1, ZNF142, RP4-583P15.15, RBM42, MED15, MPL, SNX8, FBXO17, DGKZ, RBM38, SMG9, DLGAP4, GDF15, SGTA, DNAJB12,
UBALD2, GNB2, RNF26, SKOR1, USP21, VPS37B, ARMC7, SSRP1, RBCK1, ASS1P12, AP3D1, NHSL3, AC068134.10, MED16, C1GALT1C1L, UBA1, DDX39B, TICAM1, GUCA1B, SSTR5, UBAP1, AGAP6, AGRN, TLE5, MED29
